Organism: Homo sapiens
Source: miEAA, miRTarBase mature

microRNAs (39):
- hsa-miR-1265
- hsa-miR-145-5p
- hsa-miR-19a-5p
- hsa-miR-19b-1-5p
- hsa-miR-19b-2-5p
- hsa-miR-202-5p
- hsa-miR-2052
- hsa-miR-2681-5p
- hsa-miR-29a-5p
- hsa-miR-31-5p
- hsa-miR-3178
- hsa-miR-3180-5p
- hsa-miR-337-3p
- hsa-miR-3613-3p
- hsa-miR-3685
- hsa-miR-384
- hsa-miR-4252
- hsa-miR-4307
- hsa-miR-4486
- hsa-miR-4668-5p
- hsa-miR-4708-3p
- hsa-miR-4755-5p
- hsa-miR-4793-3p
- hsa-miR-5006-3p
- hsa-miR-508-5p
- hsa-miR-5195-3p
- hsa-miR-548ao-5p
- hsa-miR-548ax
- hsa-miR-5585-5p
- hsa-miR-623
- hsa-miR-6512-3p
- hsa-miR-661
- hsa-miR-6720-5p
- hsa-miR-6814-5p
- hsa-miR-6849-3p
- hsa-miR-766-3p
- hsa-miR-7703
- hsa-miR-8065
- hsa-miR-939-3p

microRNA set: SRPX2
